red bone marrow
Homo sapiens, Harmonizome dataset TISSUES Text-mining Tissue Protein Expression Evidence Scores

Marrow of developing bone, of the ribs, vertebrae, and many of the smaller bones; it is the site of production of erythrocytes and granular leukocytes. (BRENDA Tissue and Enzyme Source Ontology, BTO_0001160)

Set type: tissue
Association: protein-tissue associations from automated text-mining of biomedical literature
Measurement: association by text-mining

Genes (52):
- AMD1 (adenosylmethionine decarboxylase 1)
- PRTN3 (proteinase 3)
- PBK (PDZ binding kinase)
- LRP8 (LDL receptor related protein 8)
- FLT3LG (fms related receptor tyrosine kinase 3 ligand)
- DGCR8 (DGCR8 microprocessor complex subunit)
- MMAB (metabolism of cobalamin associated B)
- GNB1L (G protein subunit beta 1 like)
- COLEC12 (collectin subfamily member 12)
- PFAS (phosphoribosylformylglycinamidine synthase)
- SLC7A4 (solute carrier family 7 member 4)
- IMPACT (impact RWD domain protein)
- GPAM (glycerol-3-phosphate acyltransferase, mitochondrial)
- SST (somatostatin)
- TFRC (transferrin receptor)
- GYG1 (glycogenin 1)
- CD33 (CD33 molecule)
- EPCAM (epithelial cell adhesion molecule)
- GADD45G (growth arrest and DNA damage inducible gamma)
- CEACAM5 (CEA cell adhesion molecule 5)
- NAA10 (N-alpha-acetyltransferase 10, NatA catalytic subunit)
- CTNNBIP1 (catenin beta interacting protein 1)
- KCNAB2 (potassium voltage-gated channel subfamily A regulatory beta subunit 2)
- LIF (LIF interleukin 6 family cytokine)
- ANXA5 (annexin A5)
- NOCT (nocturnin)
- GP1BA (glycoprotein Ib platelet subunit alpha)
- FTO (FTO alpha-ketoglutarate dependent dioxygenase)
- GRPR (gastrin releasing peptide receptor)
- CEACAM8 (CEA cell adhesion molecule 8)
- FLT3 (fms related receptor tyrosine kinase 3)
- SMUG1 (single-strand-selective monofunctional uracil-DNA glycosylase 1)
- ALB (albumin)
- ASPSCR1 (ASPSCR1 tether for SLC2A4, UBX domain containing)
- FUT4 (fucosyltransferase 4)
- LARS1 (leucyl-tRNA synthetase 1)
- SLC6A2 (solute carrier family 6 member 2)
- APOA2 (apolipoprotein A2)
- PTPN1 (protein tyrosine phosphatase non-receptor type 1)
- GYPE (glycophorin E (MNS blood group))
- BMP2 (bone morphogenetic protein 2)
- LRP2 (LDL receptor related protein 2)
- HBB (hemoglobin subunit beta)
- IL7 (interleukin 7)
- SP7 (Sp7 transcription factor)
- LMNA (lamin A/C)
- FOLH1 (folate hydrolase 1)
- PTGER4 (prostaglandin E receptor 4)
- LYZ (lysozyme)
- CSF3 (colony stimulating factor 3)
- TNKS (tankyrase)
- CD22 (CD22 molecule)
